GO term: error-prone translesion synthesis
Species: Rattus norvegicus
Database: Gene Ontology annotations
Description: The conversion of DNA-damage induced single-stranded gaps into large molecular weight DNA after replication by using a specialized DNA polymerase or replication complex to insert a defined nucleotide across the lesion. This process does not remove the replication-blocking lesions and causes an increase in the endogenous mutation level. For example, in E. coli, a low fidelity DNA polymerase, pol V, copies lesions that block replication fork progress. This produces mutations specifically targeted to DNA template damage sites, but it can also produce mutations at undamaged sites.
Identifier: GO:0042276
Synonyms: mutagenic PRR
Parent terms: is a translesion synthesis
Aspect: biological process
Evidence codes: IBA biological aspect of ancestor; IEA electronic annotation; ISO sequence orthology

Genes annotated directly (10):
- Rev1 (REV1, DNA directed polymerase): acts upstream of or within, ISO | involved in, IEA
- Mad2l2 (mitotic arrest deficient 2 like 2): involved in, ISO
- Polh (DNA polymerase eta): involved in, IBA; IEA
- Polq (DNA polymerase theta): involved in, IEA; ISO
- Polk (DNA polymerase kappa): involved in, IBA; IEA; ISO
- Rev3l (REV3 like, DNA directed polymerase zeta catalytic subunit): involved in, IBA; IEA; ISO
- Pold2 (DNA polymerase delta 2, accessory subunit): involved in, ISO
- Primpol (primase and DNA directed polymerase): involved in, IEA; ISO
- Pold3 (DNA polymerase delta 3, accessory subunit): involved in, ISO
- Pole2 (DNA polymerase epsilon 2, accessory subunit): involved in, IBA
